system development
Xenopus tropicalis, Gene Ontology annotations

The process whose specific outcome is the progression of an organismal system over time, from its formation to the mature structure. A system is a regularly interacting or interdependent group of organs or tissues that work together to carry out a given biological process.

Identifier: GO:0048731
Parent terms: is a anatomical structure development; part of multicellular organism development
Child terms with annotated genes: skeletal system development (84); urogenital system development (2); vasculature development (74); immune system development (23); nervous system development (792); central nervous system development (170); peripheral nervous system development (8); limbic system development (2); preganglionic parasympathetic fiber development (1); endocrine system development (10); autonomic nervous system development (14); enteric nervous system development (12); sympathetic nervous system development (1); parasympathetic nervous system development (1); sensory system development (133); digestive system development (10); respiratory system development (4); hepaticobiliary system development (9); reproductive system development (11); renal system development (41); circulatory system development (196)
Aspect: biological process
Further genes annotated only to more specific terms: 1143
Evidence codes: IEA electronic annotation

Genes annotated directly: acts upstream of or within, IEA (81):
hes5.10, hes5.7, wnt2, actl6a, megf8, dmrta2, rab23, sim2, dmrta1, pxdn, sox7, sall3, pax2, chrd, atoh7, kif26b, egr3, lrp5, hes5.4, fbn3, dhh, bmp4, cd44, foxf2, sim1,
pax8, LOC108647649, kif26a, pitx2, foxf1, plxnd1, lrp4, nup133, sema3c, acvr1, fzd5, dmrtb1, hes5.3, mkks, actl6b, inhba, ube3a, insm1, pspn, wnt2b, wnt7a, ntrk3, foxe1, itf54, hes5.8,
fbn1, artn, ush2a, hnf1b, hes5, wnt7b, hes5.9, wnt3a, sox18, foxe3, naglu, dmrt3, rasa1, wnt7c, sox17a, scn5a, hes5.2, mia3, ephb1, ihh, hes5.5, sall2, jarid2, pax6l, pax5,
fras1, dmrt2, fbn2, atoh1, lhx1, dmrt1
